Organism: Schizosaccharomyces pombe
Source: PomBase single-locus phenotype annotations

Genes whose perturbation gives this phenotype (4):
- str3 (siderophore-Fe(3+) transporter Str3): str3-Y530A,Y534A,S552A,Y557A (amino_acid_mutation, Not assayed or wild type, Other) PMID:29549126
- shu1 (protein Shu1): shu1-C72A,C87A,C92A,C101A (amino_acid_mutation, Not assayed or wild type, Other) PMID:25733668
- abc3 (multi drug resistance-associated protein abc3): abc3-P151A,C152A (amino_acid_mutation, Not assayed or wild type, microscopy) PMID:28193844
- srx1 (sulfiredoxin): srx1-mutD (amino_acid_mutation, Not assayed or wild type, Substance quantification) PMID:37644673; srx1-mutH (amino_acid_mutation, Not assayed or wild type, Substance quantification) PMID:37644673

Phenotype: decreased heme binding
A molecular function phenotype in which occurrence of heme binding by a gene product (usually a protein) in a mutant is decreased. The affected gene product may be encoded by the mutated gene, or by a different gene.
Identifier: FYPO:0004698
Synonyms: decreased haem binding; reduced heme binding
Parent terms: is a abnormal molecular function; is a binding phenotype
